# KDM2A (lysine demethylase 2A)

Organism: Homo sapiens
Source: DoRothEA, low-confidence levels D and E
Confidence scale: A (highest, curated) to E (lowest, predicted from motifs or co-expression)

Confidence E, negative mode of regulation (1):
- EREG (epiregulin)

Confidence E, positive mode of regulation (601):
HDAC4 AKNA CHD7 CSRNP2 DUSP7 KANSL1 PRDM10 SMCR8 DNMT1 ASB6 PATL1 MAP3K4 TLE4 DIDO1 PRRC2A ADAR PLEKHM1 MSL1 SFMBT2 VPS53 MED13L CBL RBM19 TEX10 FAM184B
HYPK DNM2 SETD2 POLG ZNF384 IL18BP ZBTB5 DPF2 ZNF609 GPN2 POM121C SRSF4 KMT2B SH3PXD2A GPN3 ARHGEF11 ADNP HNRNPL ZBED4 SAP30BP TBC1D9B GPAT4 TGIF2 CASP2 GPATCH8
EHMT1 ITPR3 NIPBL U2AF2 SMPD4 TRRAP CASC3 KLHL18 SFSWAP ZZEF1 LARP4B ZNF207 GOLGA3 MAML1 TAOK2 ZNF655 TRIO NFATC2IP KAT6A MEIOC NRBP1 BACH1 INPPL1 TRAFD1 MORC2
RC3H1 CASP8 TICRR HECTD4 PCNT KMT2A SH3BP1 MTA2 ZBTB40 ZNF318 IRGQ SIK3 KDM1A MROH1 MECP2 RNF213 NSA2 CNTROB NFRKB CHMP7 RAB35 C15orf62 PTBP1 INO80 ZNF202
PHF12 CNOT2 NCAPD3 KDM5C DGCR8 AGO3 MARK2 CDK12 CPSF6 BICD2 MED24 CDK13 ZNF316 RNF168 RNF169 NUP205 GBF1 CPSF7 ZMIZ1 BAZ2A NCBP3 PIGG USP20 SF3B4 TRAPPC10
KMT2D PANK4 ATOSB SUGP2 NDST2 CHFR DDX39B ARHGEF2 PRPF8 IFFO2 JARID2 ADAM19 VHL BICRA ELF4 IPPK STK35 SENP5 DCP1A SMG7 TM9SF4 CABLES2 DEDD STRIP1 EDC4
RCOR1 SYNGAP1 PCNX3 TAF4 TBC1D20 ARHGEF18 POM121 RUBCN PPARD GPBP1L1 RNF44 PROSER3 KDM5B SIN3B KHSRP BCL9L TRIM39 RBBP6 ATR CHERP SETDB1 LRRC8A ZNFX1 SAMD4B PDXDC1
ILF3 ZNF8 WDR73 RNPS1 CCDC85C ELMO2 POMT2 ANKLE1 IL15 WDR26 ZNF592 KDM2B ATN1 DVL3 KAZN CTC1 BAP1 INAVA HMBOX1 BRD1 NUP188 TRAF3 HCFC1 PRRC2C KIAA0930
FNBP4 SREK1 PRR14L SZT2 NRF1 KIF21B HDAC3 EP400 TANC2 ZC3HAV1 TXLNA SMG6 ARAP1 SOCS7 ATXN7L3 PRRC2B TRIM56 NBPF20 CAMTA2 TCF20 LRRK1 NONO PHF8 CCDC97 GTF3C2
RFX1 MPRIP RALGAPB ATP13A1 AMBRA1 TYK2 ATP6V0A1 AP1G1 PRDM2 PARP14 CLSTN3 GIT2 BPTF WDR37 TMEM63B C2CD3 FKBP15 LEMD2 ZBTB43 TUT7 SRCAP TDG RNF111 ZNF556 CRTC2
HGS CCDC93 SMARCC2 ATG16L1 EWSR1 SEC16A MRTFA TBC1D3B PACS1 SETD5 TENT4A DDHD1 SMARCD1 FBXO42 ZNF652 EML3 MIDEAS SUDS3 TNRC6B ADAM17 DNMT3A AKAP8 NPEPPS AMMECR1L TRPC4AP
MTMR3 RNF19B CCDC120 COXFA4 POLR3E PRP4K C3orf62 YY1 BRD9 FAM193A CHD8 FAF2 MED12 KNL1 BRD4 RNF40 SLC5A3 OSBPL2 SNRNP200 CELSR1 CSNK1D ASAP1 CSNK1G1 ARHGEF1 NAGK
NBPF10 TRIM13 MICAL3 POLR3A BRD2 QRICH1 MED26 ZFYVE26 RNF216 USP24 EP300 POGK PPP6R3 MAU2 NAA16 NLRC5 SRP14 MBD1 FRMD8 UPF1 CDK5RAP2 PNPLA6 ETV3 CNOT12 PLCG1
NBPF9 IST1 RBM33 PCF11 TP53BP1 CYTH1 KHNYN CLCN7 DDX5 ZFC3H1 NSD2 MDN1 PRPF31 RUFY1 AHDC1 SART3 ARID3B PRPF40B CDC42BPB MLXIP PI4KA USP4 ODF2 CHD2 MSL3
ZCCHC14 LRCH4 ABL2 AKAP13 INO80D PTPN23 DDX23 SRRM1 RIC8A ZNF512B GOLGA2 BMS1 ARID3A NOM1 CCAR2 DIP2B USP42 SLC6A9 PRPF38A THRAP3 EYA3 GAPVD1 GIT1 CELSR3 PIAS3
ANKFY1 ZNF445 ABCC1 TEP1 MAP3K14 WHAMM MNT SFPQ SEC61A2 PKD1 PLXNA1 COX7A2L COX6C TBC1D22B SRRM2 PRKD2 PI4KB STAT5B RASSF5 WIPF2 GTF3C1 CELF1 TBC1D10B SCAF4 ATP6V0A2
MYO9B ATP11A CDC25B PSMD11 NFKB1 SSH1 MAPKBP1 STRN4 TIAL1 FBRS ANKRD52 SAFB INTS6L OTUD3 POLD1 YTHDF1 PHF2 ZXDC GCN1 TMEM184B STAT5A HNRNPK TRIM62 ERN1 ITSN2
PRDM15 CMTR1 DIP2A PPP6R1 USP7 PLEKHM2 ANKRD11 KANSL3 KDM3B RREB1 SIPA1L3 SP1 SLC13A5 PPP4R3A XPO6 KATNIP ARID1A GSE1 CIC TMEM14C NPHP4 STK4 MDC1 GGA3 ATP5MK
EGLN2 PHRF1 RELT NCOA5 ARHGAP23 NSD1 PTPN1 CREBBP UBE2Z N4BP1 ASXL1 LLGL1 TET3 CLCN5 SMAD3 TFE3 RAF1 HTT MAP4K4 ZC3H18 ZNF746 NXF1 DHX38 IL17RA NCOA3
MTMR1 AGO1 RBM17 ARIH2 RCC2 ANKLE2 UBTF SBF1 BANP NUP153 PAXIP1 GABRR2 CWC25 NIN RBM4 DOT1L CNOT3 CEPT1 GIGYF2 DAXX MAFG NUMB DOCK2 ABHD16A PHF21A
SPEN RPAP2 DENND4B FXR2 WDR33 TOP3A THOC2 AKAP5 RALGAPA2 MYO18A RNF31 BRPF1 ZBTB35 GPATCH2L CLCN6 ARHGAP11A PARP12 GATAD2A NUFIP2 SOX2 PIP5K1A NR2C2 SH3BP2 MSL2 PHF19
SETX PBX2 INCENP GMIP RIT1 RAPGEF1 HIPK1 EML4 MCM3AP ENTPD4 FLII MED15 HNRNPH1 VTI1A TAF8 WDR55 SLC7A6 CRAMP1 PCSK7 TET2 MAPRE3 ZSWIM8 TMEM131 IKBKB SKI
ZNF707 USF1 SBNO1 SF1 DCAF5 ZNF324 MADD UBN1 SUSD6 KDM4B ARNT MAN2A2 EIF2B5 ELK4 ZC3H11A CUL9 SGSM2 BCORL1 QSOX2 SLTM RAI1 GMEB2 GMEB1 TRMT44 KMT2C
UBE2I SRGAP2 SON ATP5PF MINK1 PPP1R9B NUMA1 ZNF317 CEP250 UBE2O SMG1 BTBD7 DCAF1 QSER1 FOXJ2 ACIN1 STX6 SETD1A DAB2IP GGA2 TNPO2 UBR4 SLFNL1 NANOG PROSER1
TULP4
